protein insertion into mitochondrial inner membrane from matrix
Caenorhabditis elegans, Gene Ontology annotations

The process in which a protein is incorporated into the mitochondrial inner membrane from the matrix side. This includes membrane insertion of newly synthesized mitochondrially-encoded proteins, and insertion of nuclear-encoded proteins after their import into the mitochondrial matrix.

Identifier: GO:0032979
Synonyms: insertion of proteins into the mitochondrial membrane from the inner side; protein insertion into mitochondrial inner membrane from matrix side; protein insertion into mitochondrial membrane from inner side
Parent terms: is a inner mitochondrial membrane organization; is a protein insertion into mitochondrial membrane
Aspect: biological process
Evidence codes: IBA biological aspect of ancestor

Genes annotated directly: involved in, IBA (4):
bcs-1, cox-18, oxa-1, Y62E10A.20
